Organism: Homo sapiens
Source: Harmonizome dataset DisGeNET Gene-Disease Associations
Set type: disease
Association: gene-disease associations curated from genetic association studies
Measurement: genetic association by data aggregation from genome-wide association and other genetic association studies

Genes (14):
PTPN1, NFKBIA, FUT4, IFNA2, MTHFD2, GSTP1, REL, TNFRSF8, CSF3, GATA3, UGT1A1, KLHDC8B, IGH, CFLAR

Gene set: Lymphocyte Rich Classical Hodgkin Lymphoma
Link: https://www.disgenet.org/browser/0/1/0/C1266194
